Organism: Homo sapiens
Source: ChEA3 tissue library, other lower GI
Content: genes co-expressed with the factor in samples of this tissue

Co-expressed genes (300):
HSPG2, TNS1, PIEZO1, EMILIN1, NCS1, JPH2, FLNA, FLNC, SORBS1, MCAM, SVIL, MSRB3, TAGLN, IRF2BPL, TLN1, CAVIN1, COL4A2, ASB2, AOC3, EHBP1L1, INPP5A, CSRP1, FHL1, SKI, ACTN1,
CNN1, CACNA1C, FOXF1, RAPGEF1, DAB2IP, ACTG2, SMTN, NDST1, KCNH2, CMIP, VASP, TNRC18, WDR1, ITGA7, CPXM2, ZNRF2P1, NTN1, PLEC, SRF, SPEG, IGSF9B, CORO1C, RASSF3, ADAM19, PNMA1,
NOTCH1, KCNMA1, MYH11, FOXK1, PPP1R12B, ABL1, NRP2, FZD7, H1-10, EPPK1, HSPB7, MYL9, SPNS2, TACR2, SYNPO, ARAP1, STAT5B, DES, MTSS2, PLIN4, BAHCC1, TRAF3, POPDC2, SBF1, DMPK,
PGM5, GIPC3, NFIX, MEGF8, TPM1, KMT2D, COL4A1, LRP5, GRIK5, CACNA1H, ZC3H7B, DAAM2, NEURL1B, MICALL1, GPR17, ILRUN, JADE2, IRAG1, WBP1L, RP11-958N24.1, SETD1B, ABR, HOXC8, DPYSL3, PTGFRN,
KLF13, MLLT1, SENP3, ARHGEF11, GPR142, TLE3, HTRA3, TINAGL1, FNBP1, MN1, SIRPA, RXRA, COL6A2, MAB21L2, ALKBH5, CEP170B, MAN2B1, RBM15B, CYTH3, BCL9L, GRB2, PIK3C2B, LASP1, MAP7D1, PHF2,
BRD1, MYO18A, SYNM, LRP1, JCAD, FLII, RAVER1, PCNX3, RAI1, SYNC, NOMO1, ELF4, ITPKB, NIBAN1, GRK5, KCNQ4, TTYH3, HNRNPL, FYCO1, STAT5A, ESYT2, FGFR1, RIN3, PTPRN, DAG1,
PKD1, PI4KA, TEAD3, DVL3, MAML1, DUSP26, STK40, BCL2L2, SUSD6, IP6K1, TPM2, SYNPO2, DHX38, MFN2, LAMB2, NKX2-3, FOXO6, PTGIS, HNRNPUL2-BSCL2, NRARP, BRPF3, HOXC6, HES4, CNOT12, SDC3,
MEIS3P2, CXCL12, DIP2C, SMYD1, MAPK4, PLEKHO2, EPHB2, ALDH1B1, NTSR1, ARHGEF18, PKD1P1, CERK, TP53INP2, LRP10, DNAJB5, PRRC2A, FOXF2, ANXA6, RNF112, ITM2C, COL8A2, MICAL2, CSPG4, SEPTIN8, ACTA2,
HCFC1, SCN4B, AC005014.5, PITX1, MYLK, PDLIM3, COL5A1, TSPAN18, B4GALT5, KDM6B, RHOB, KIF1C, ATG2A, GAS7, ITGA9, MIB2, RASD2, COL16A1, REPIN1, FAM168B, GALNT2, FBRSL1, RP11-64B16.2, NECTIN1, VCL,
MAPKAPK2, RNF19B, CTDSP2, IL4R, GNB1, TRIM8, PRRC2B, ARHGEF10L, DUSP3, GOLGA3, PALM2AKAP2, KHSRP, HMCN2, MPRIP, ADD1, AGRN, AMH, MYH9, MIDEAS, APP, EIF4G1, NGFR, IGFBP5, NYAP1, ADGRA2,
SLC45A3, HDAC4, ACLY, CIC, CDC42EP5, ELN, ITGA5, MYO9B, CFL1P4, MSNP1, COL15A1, COL13A1, FEV, CSF1, MINK1, EPHB4, FURIN, MAU2, ABHD2, USP19, CHMP4B, PCP4L1, DACT1, SFRP2, RTL3,
STK11, EEF1A1P15, HIRA, TGFBR2, RP11-350J20.9, GNG8, OGDH, FZD8, HSPB1P1, TXNDC5, MEF2D, THRA, SORCS2, ADGRB2, PFN1, METRNL, SRCAP, TBC1D1, PLXNB3, BTBD17, DOT1L, FNDC1, TRIL, INTS1, TEF

Transcription factor: NACC2 (NACC family member 2)
